# Retinoblastoma

Organism: Homo sapiens
Source: miEAA, miRWalk Diseases mature

microRNAs (13):
- hsa-let-7b-3p
- hsa-let-7b-5p
- hsa-miR-106a-5p
- hsa-miR-124-3p
- hsa-miR-132-3p
- hsa-miR-137-3p
- hsa-miR-20a-5p
- hsa-miR-212-3p
- hsa-miR-23b-3p
- hsa-miR-26a-5p
- hsa-miR-383-5p
- hsa-miR-449a
- hsa-miR-675-5p
